Organism: Homo sapiens
Source: miEAA, Cellular miRNAome Highly expressed mature

microRNAs (11):
- hsa-miR-30a-5p
- hsa-let-7f-5p
- hsa-miR-127-3p
- hsa-let-7a-5p
- hsa-miR-92a-3p
- hsa-miR-10b-5p
- hsa-miR-22-3p
- hsa-miR-100-5p
- hsa-miR-10a-5p
- hsa-miR-222-3p
- hsa-miR-21-5p

microRNA set: Highly expressed in Fibroblast lymph node
